Organism: Drosophila melanogaster
Source: FlyEnrichr library GO Molecular Function 2018
Set type: genes annotated to a Gene Ontology molecular function

Genes (10):
Mal-A1, Mal-A2, Mal-A3, Mal-A4, Mal-A5, Mal-A6, Mal-A7, Mal-A8, Mal-B1, Mal-B2

Gene set: maltose alpha-glucosidase activity (GO:0032450)
